Set: SKP2
Species: Homo sapiens
Database: Enrichr library BioPlex 2017
Set type: proteins that physically interact with the named protein or belong to its complex
Resource: http://bioplex.hms.harvard.edu/

Genes (56):
- GFAP (glial fibrillary acidic protein)
- ATG2B (autophagy related 2B)
- MTFR1L (mitochondrial fission regulator 1 like)
- RNF126 (ring finger protein 126)
- SACK1H (scaffolding CK1 anchoring protein H)
- IQSEC1 (IQ motif and Sec7 domain ArfGEF 1)
- SMTNL2 (smoothelin like 2)
- FBXL18 (F-box and leucine rich repeat protein 18)
- PHLPP1 (PH domain and leucine rich repeat protein phosphatase 1)
- DDX11 (DEAD/H-box helicase 11)
- CUL1 (cullin 1)
- TRIM49 (tripartite motif containing 49)
- PRKD2 (protein kinase D2)
- KANK2 (KN motif and ankyrin repeat domains 2)
- CDK3 (cyclin dependent kinase 3)
- DISC1 (DISC1 scaffold protein)
- PRKAR1B (protein kinase cAMP-dependent type I regulatory subunit beta)
- ANAPC1 (anaphase promoting complex subunit 1)
- LRRC58 (leucine rich repeat containing 58)
- CDC20 (cell division cycle 20)
- MCM8 (minichromosome maintenance 8 homologous recombination repair factor)
- SUGT1 (SGT1 assembly cochaperone of MIS12 kinetochore complex)
- SAMD1 (sterile alpha motif domain containing 1)
- CDK2 (cyclin dependent kinase 2)
- CCNA2 (cyclin A2)
- RICTOR (RPTOR independent companion of MTOR complex 2)
- COPS6 (COP9 signalosome subunit 6)
- COPS2 (COP9 signalosome subunit 2)
- TUBB3 (tubulin beta 3 class III)
- STIL (STIL centriolar assembly protein)
- USP19 (ubiquitin specific peptidase 19)
- COPS7A (COP9 signalosome subunit 7A)
- TTC9C (tetratricopeptide repeat domain 9C)
- WDR59 (WD repeat domain 59)
- TP73 (tumor protein p73)
- UBB (ubiquitin B)
- KDM5C (lysine demethylase 5C)
- IMPDH2 (inosine monophosphate dehydrogenase 2)
- OFD1 (OFD1 centriole and centriolar satellite protein)
- FZR1 (fizzy and cell division cycle 20 related 1)
- SENP1 (SUMO specific peptidase 1)
- LRCH2 (leucine rich repeats and calponin homology domain containing 2)
- CDK1 (cyclin dependent kinase 1)
- DPYSL4 (dihydropyrimidinase like 4)
- STK3 (serine/threonine kinase 3)
- RUVBL1 (RuvB like AAA ATPase 1)
- ALMS1 (ALMS1 centrosome and basal body associated protein)
- GMNN (geminin DNA replication inhibitor)
- CCDC88A (coiled-coil and HOOK domain protein 88A)
- IMPDH1 (inosine monophosphate dehydrogenase 1)
- CKS1B (CDC28 protein kinase regulatory subunit 1B)
- AP5B1 (adaptor related protein complex 5 subunit beta 1)
- ZNF507 (zinc finger protein 507)
- KIRREL1 (kirre like nephrin family adhesion molecule 1)
- LRRC40 (leucine rich repeat containing 40)
- KIAA1671 (KIAA1671)
